GO term: DNA polymerase binding
Species: Danio rerio
Database: Gene Ontology annotations
Description: Binding to a DNA polymerase.
Identifier: GO:0070182
Parent terms: is a enzyme binding
Aspect: molecular function
Evidence codes: IBA biological aspect of ancestor

Genes annotated directly (2):
- cdt1 (chromatin licensing and DNA replication factor 1): enables, IBA
- rtel1 (regulator of telomere elongation helicase 1): enables, IBA
